morphogenesis of embryonic epithelium (GO:0016331)
Drosophila melanogaster, FlyEnrichr library GO Biological Process 2018

Set type: genes annotated to a Gene Ontology biological process

Genes (113):
cbt, Rap1, rib, Lkb1, mys, scrib, Rok, ed, yrt, raw, Nrx-IV, Myo10A, FER, dpp, put, cv-c, scaf, Inx2, dlg1, Nmt, cno, shd, ush, Mcr, mbc,
Rala, arm, Dok, Traf6, scb, Col4a1, Src64B, peb, pyd, sad, rho, Hakai, lwr, Lac, Btk, POSH, Shark, kay, puc, Rho1, Inx3, Rab11, msn, jumu, dsh,
slpr, Jra, shn, bsk, knk, Tak1, Pak, Ack, RhoGEF2, Dab, l(2)gl, fog, pcm, Cka, Rac2, chic, srp, Mad, Rab30, btsz, N, Src42A, Mbs, Egfr, Ggamma1,
Pkn, CG43324, pnr, gbb, spi, shot, Traf4, Vav, Npc1b, tkv, kkv, Ras85D, Sec61alpha, mmy, aop, Abl, tin, tup, PDZ-GEF, wg, crb, ena, alph, kuk, Rac1,
dib, cora, emc, spo, sinu, nullo, step, jar, zip, Cdc42, stck, hep, Mtl
